sphingomyelin transfer activity
Bos taurus, Gene Ontology annotations

Removes a sphingomyelin from the outer leaflet of a donor membrane, transports it through the aqueous phase while protected in a hydrophobic pocket, and brings it to the outer leaflet of an acceptor membrane.

Identifier: GO:0140338
Synonyms: sphingomyelin carrier activity
Parent terms: is a phospholipid transfer activity; is a sphingolipid transfer activity
Aspect: molecular function
Evidence codes: IDA direct assay; IEA electronic annotation

Genes annotated directly (2):
- TMEM63B (transmembrane protein 63B): enables, IEA
- PITPNB (phosphatidylinositol transfer protein beta): enables, IDA PMID:7654206
